N-acetyllactosamine synthase activity
Sus scrofa, Gene Ontology annotations

Catalysis of the reaction: UDP-galactose + N-acetyl-D-glucosamine = UDP + N-acetyllactosamine.

Identifier: GO:0003945
Synonyms: UDP-galactose:N-acetyl-D-glucosamine 4-beta-D-galactosyltransferase activity
Parent terms: is a UDP-galactosyltransferase activity
Aspect: molecular function
Evidence codes: IEA electronic annotation

Genes annotated directly: enables, IEA (5):
- B4GALT1 (beta-1,4-galactosyltransferase 1)
- B4GALT2 (beta-1,4-galactosyltransferase 2)
- B4GALT3 (beta-1,4-galactosyltransferase 3)
- B4GALT5 (beta-1,4-galactosyltransferase 5)
- LOC397380 (beta-1,4-galactosyltransferase 4)
